Organism: Canis lupus familiaris
Source: Gene Ontology annotations
Aspect: biological process
Evidence codes: IEA electronic annotation

Genes annotated directly (1):
- SLC34A1 (solute carrier family 34 member 1): involved in, IEA

Further genes annotated to more specific terms (12):
- A0A8I3MGP6
- A0A8I3NGB2
- A0A8I3NL40
- ABCB6 (ATP binding cassette subfamily B member 6)
- DAXX (death domain associated protein)
- LOC119877135 (metallothionein-2-like)
- MT-III (transcription initiation factor TFIID subunit 4)
- MT1E (metallothionein 1E)
- MT2A (metallothionein 1H)
- MT4 (metallothionein 4)
- SLC11A1 (solute carrier family 11 member 1)
- SLC39A8 (solute carrier family 39 member 8)

GO term: response to cadmium ion
Any process that results in a change in state or activity of a cell or an organism (in terms of movement, secretion, enzyme production, gene expression, etc.) as a result of a cadmium (Cd) ion stimulus.
Identifier: GO:0046686
Synonyms: response to cadmium
Parent terms: is a response to metal ion
Child terms with annotated genes: cellular response to cadmium ion (12); stress response to cadmium ion (4)
